# Werner syndrome

Organism: Danio rerio
Source: Alliance of Genome Resources disease annotations
Evidence codes: IEA electronic annotation; TAS traceable author statement

A progeroid syndrome characterized by premature aging and age-related phenotypes such as atherosclerosis, arteriosclerosis, cataracts, osteoporosis, soft tissue calcification, premature thinning, graying, and loss of hair, as well as a high incidence of some types of cancers and that has material basis in mutations in the WRN gene, on chromosome 8.

Associated genes (6):
- shox (shox homeobox): implicated, TAS (sa41471) PMID:36114168
- lmna (lamin A): implicated via orthology, IEA based on LMNA (Hsa)
- dna2 (DNA replication helicase/nuclease 2): implicated via orthology, IEA based on DNA2 (Sce)
- exd2 (exonuclease 3'-5' domain containing 2): implicated via orthology, IEA based on Exd2 (Dme)
- wrn (WRN RecQ like helicase): implicated via orthology, IEA based on WRN (Hsa), Wrn (Mmu), wrn-1 (Cel) | implicated, TAS (sa34829) PMID:36114168; TAS (cq216) PMID:39883840
- blm (BLM RecQ like helicase): implicated via orthology, IEA based on SGS1 (Sce)

Identifier: DOID:5688
Synonyms: adult premature ageing syndrome; adult premature aging syndrome; adult progeria; Werner's syndrome; Werners syndrome; WRN
Parent terms: is a autosomal recessive disease; is a progeroid syndrome; is a Premature Aging; is a DNA Repair-Deficiency Disorders
